C1QTNF5 (Homo sapiens): relations recorded in curated interaction databases

C1QTNF5 interacts with CCT4 (HPRD) [PMID 12944416]; GUCA1A (IntAct/BioGRID) [PMID 32296183]; MFRP (IntAct) [PMID 17122143, 24531000]; SGTA (IntAct/BioGRID) [PMID 32296183]; SGTB (IntAct/BioGRID) [PMID 32296183].